Organism: Homo sapiens
Source: Harmonizome dataset TargetScan Predicted Conserved microRNA Targets
Set type: microRNA
Association: target gene-microRNA associations predicted using conserved miRNA seed sequences
Measurement: association by computational motif search

Genes (89):
DNAH1, ADAR, HJV, ZFC3H1, GRIK2, FBXO11, BRD10, FOXO1, RIT1, IL1RAPL1, ZNRF2, NEUROD1, ZFHX3, CRLF3, POFUT1, MFAP5, PHAX, NSFL1C, TRABD2B, UBE2W, HTR2C, TRIM9, ZNF280C, PHOX2B, RBM14,
PROX1, EPHA7, UBFD1, ANKRD28, IDE, ZNF263, CNOT6L, RAB3GAP2, WBP2, INA, NFKBIZ, ARID4A, UNC5C, MOBP, TRAM2, PRPF40B, LRRC58, SLC24A2, USP37, VTA1, ZNF706, CREBZF, RIMKLA, KCNK3, XRRA1,
USP9X, YTHDC1, TRPC5, TLK2, APPBP2, SPATS2L, AFAP1, AGAP1, NECAB1, TBL1XR1, DYRK1A, BHLHE22, PDK3, LENG9, CBL, DAZ2, DAZ1, DAZ3, DAZ4, ADD2, SLC30A8, RIOX2, C21orf91, SPRY3, IQSEC1,
SPTB, ZNF385A, ATRX, STK4, NPAS3, CCND2, PHF21A, RBMS3, FNBP1, MEF2D, NUFIP2, CBX5, LRP6, ITGA2

Gene set: hsa-miR-1288
microRNA 1288. microRNAs (miRNAs) are short (20-24 nt) non-coding RNAs that are involved in post-transcriptional regulation of gene expression in multicellular organisms by affecting both the stability and translation of mRNAs. miRNAs are transcribed by RNA polymerase II as part of capped and polyadenylated primary transcripts (pri-miRNAs) that can be either protein-coding or non-coding. The primary transcript is cleaved by the Drosha ribonuclease III enzyme to produce an approximately 70-nt stem-loop precursor miRNA (pre-miRNA), which is further cleaved by the cytoplasmic Dicer ribonuclease to generate the mature miRNA and antisense miRNA star (miRNA*) products. The mature miRNA is incorporated into a RNA-induced silencing complex (RISC), which recognizes target mRNAs through imperfect base pairing with the miRNA and most commonly results in translational inhibition or destabilization of the target mRNA. The RefSeq represents the predicted microRNA stem-loop. [provided by RefSeq, Sep 2009] (NCBI Entrez Gene Database, 100302124)
Link: http://www.targetscan.org/cgi-bin/targetscan/vert_70/targetscan.cgi?mirg=hsa-miR-1288
